Organism: Drosophila melanogaster
Source: Alliance of Genome Resources disease annotations
Evidence codes: IEA electronic annotation

Associated genes (1):
- TFAM (mitochondrial transcription factor A): implicated via orthology, IEA based on Tfam (Mmu)

Disease: Kearns-Sayre syndrome
A chronic progressive external ophthalmoplegia characterized by progressive external ophthalmoplegia, pigmentary retinopathy, and one or more of heart block, cerebellar ataxia, or a cerebrospinal fluid protein level above 100 mg/dl, that has material basis in deletion of mitochondrial DNA. Onset is before 20 years of age.
Identifier: DOID:12934
Synonyms: chronic progressive external ophthalmoplegia with myopathy; CPEO with myopathies; CPEO with myopathy; CPEO with ragged-red fibers; Kearn Sayre Mitochondrial Cytopathy; Kearns-Sayre Mitochondrial Cytopathy
Parent terms: is a cardiomyopathy; is a retinitis pigmentosa; is a chronic progressive external ophthalmoplegia; is a syndrome; is a Mitochondrial Cytopathy
